GO0071380 cellular response to prostaglandin e stimulus
Homo sapiens, miEAA, miRWalk GO mature

microRNAs (21):
- hsa-miR-182-5p
- hsa-miR-16-5p
- hsa-miR-589-3p
- hsa-miR-331-3p
- hsa-miR-1-3p
- hsa-miR-18a-3p
- hsa-miR-106a-5p
- hsa-miR-17-5p
- hsa-miR-320a-3p
- hsa-miR-335-5p
- hsa-miR-30a-5p
- hsa-miR-101-3p
- hsa-miR-155-5p
- hsa-miR-324-3p
- hsa-miR-615-3p
- hsa-let-7b-5p
- hsa-miR-96-5p
- hsa-miR-148b-3p
- hsa-miR-124-3p
- hsa-miR-103a-3p
- hsa-miR-320b
